# familial hyperinsulinemic hypoglycemia 8

Organism: Xenopus laevis
Source: Alliance of Genome Resources disease annotations
Evidence codes: IEA electronic annotation

A hyperinsulinemic hypoglycemia characterized by protein-related hypoglycemia and persistent mild hyperammonemia and that has material basis in homozygous mutation in the SLC25A36 gene on chromosome 3q23.

Associated genes (2):
- slc25a36.L (solute carrier family 25 (pyrimidine nucleotide carrier), member 36 L homeolog): implicated via orthology, IEA based on SLC25A36 (Hsa)
- slc25a36.S (solute carrier family 25 (pyrimidine nucleotide carrier), member 36 S homeolog): implicated via orthology, IEA based on SLC25A36 (Hsa)

Identifier: DOID:0081328
Synonyms: HHF8
Parent terms: is a autosomal recessive disease; is a hyperinsulinemic hypoglycemia
